# GOBP_PARACELLULAR_TRANSPORT

Organism: Mus musculus
Source: MSigDB 2026.2.Mm, GO biological process

paracellular transport

Members (9):
Cldn4, Cldn10, Cldn19, Cldn16, Cldn2, Cldn13, Cldn17, Cldn8, Cldn15

Exact source: GO:0160184
